# OXOGLAUCINE

Organism: Homo sapiens
Source: Probes & Drugs

Targets (20):
- HTT (huntingtin): biochemical pActivity 5.75
- CASP1 (caspase 1): biochemical pActivity 4.4
- KDM4E (lysine demethylase 4E): biochemical pActivity 4.72
- CYP2C9 (cytochrome P450 family 2 subfamily C member 9): biochemical pActivity 4.4
- CYP2D6 (cytochrome P450 family 2 subfamily D member 6 (gene/pseudogene)): biochemical pActivity 5.0
- FBXO3 (F-box protein 3): biochemical pActivity 5.45
- CYP3A4 (cytochrome P450 family 3 subfamily A member 4): biochemical pActivity 5.6
- LMNA (lamin A/C): biochemical pActivity 5.45
- MAPK1 (mitogen-activated protein kinase 1): biochemical pActivity 4.5
- POLB (DNA polymerase beta): biochemical pActivity 4.9
- CYP2C19 (cytochrome P450 family 2 subfamily C member 19): biochemical pActivity 4.9
- MEX-5: biochemical pActivity 6.08
- MAPT (microtubule associated protein tau): biochemical pActivity 5.1
- KMT2A (lysine methyltransferase 2A): biochemical pActivity 4.8
- TSPO (translocator protein): biochemical pActivity 6.52
- HPGD (15-hydroxyprostaglandin dehydrogenase): biochemical pActivity 5.28
- LEF: biochemical pActivity 4.6
- POS-1: biochemical pActivity 4.16
- CREBBP (CREB binding lysine acetyltransferase): biochemical pActivity 6.4; cellular pActivity 5.5
- TRPV5 (transient receptor potential cation channel subfamily V member 5): inhibitor; biochemical pActivity 4.82
